KCND3-IT1
Homo sapiens, Enrichr library lncHUB lncRNA Co-Expression

Set type: genes whose expression correlates most with the named gene across public RNA-seq samples
Resource: https://amp.pharm.mssm.edu/lnchub/

Genes (100):
ATP1B2, SPACDR, TUBB2A, PTPRZ1, FOXG1, SPATA6, GRIK3, TRIM9, GRB10, CSPG5, TSTD3P, SMARCD3, KCNIP1, TMPRSS5, FAT3, CDCA7L, PBK, PDE4B, WASF3, FAM181A, DPYSL5, SFXN5, ZNF843, TRIB2, EIF4H,
SMOX, TUBA1A, IGFBP2, RHOJ, MT3, MIR9-1HG, FAM187A, DBI, SPRY2, TMEM198, CDH4, MANEAL, GNA12, DMRTA2, CFAP96, C2orf66, SNX3, CHST7, CLIP2, AFAP1L1, SEPTIN7, LRRC3B, PSRC1, NEK6, PLA2G5,
PCDHGB3, TNPO1, DPF3, EXTL3, MAPK4, CRY1, DENND2A, C1orf94, SEZ6, ZNF177, BAALC, NR2E1, DBX2, DNAAF19, LMO2, SLC1A3, FAM219A, RCAN1, COL28A1, PHF19, DPY19L1, POU3F2, TSC22D4, STK17A, FAM168A,
OLFM1, CDH2, CST3, PTPRA, GDF1, CAMK2D, INKA2, CERS1, NPAS3, GAPDH, IRS2, TUBB2B, TUBA1B, NRN1, RGMA, CNTFR, IL1RAP, SALL3, TACC3, STARD6, KCNF1, GAP43, WSCD1, ZNF853, LFNG
